Organism: Homo sapiens
Source: Probes & Drugs

Targets (6):
- TP53 (tumor protein p53): biochemical pActivity 4.7
- ADORA3 (adenosine A3 receptor): biochemical pActivity 7.66; cellular pActivity 6.13
- SLC29A1 (solute carrier family 29 member 1 (Augustine blood group)): biochemical pActivity 4.44
- ADORA1 (adenosine A1 receptor): biochemical pActivity 6.63
- PAX8 (paired box 8): cellular pActivity 5.65
- ADORA2A (adenosine A2a receptor): biochemical pActivity 6.89

Compound: KINETIN RIBOSIDE
